mismatch repair complex
Drosophila melanogaster, Gene Ontology annotations

Any complex formed of proteins that act in mismatch repair.

Identifier: GO:0032300
Parent terms: is a protein-containing complex; part of intracellular anatomical structure
Child terms with annotated genes: MutSalpha complex (2); MutLalpha complex (2)
Aspect: cellular component
Evidence codes: IEA electronic annotation

Genes annotated directly (2):
- Pms2 (Pms2): part of, IEA
- Mlh1 (Mlh1): part of, IEA

Further genes annotated to more specific terms (2):
- spel1 (spellchecker1)
- Msh6 (Msh6)
